# epinephrine metabolic process

Organism: Homo sapiens
Source: Gene Ontology annotations
Aspect: biological process
Evidence codes: IDA direct assay; ISS sequence or structural similarity

The chemical reactions and pathways involving epinephrine, a hormone produced by the medulla of the adrenal glands that increases heart activity, improves the power and prolongs the action of muscles, and increases the rate and depth of breathing. It is synthesized by the methylation of norepinephrine.

Genes annotated directly (3):
- ATP7A (ATPase copper transporting alpha): involved in, ISS
- SULT1A4 (sulfotransferase family 1A member 4): involved in, IDA PMID:29524394
- SULT1A3 (sulfotransferase family 1A member 3): involved in, IDA PMID:29524394

Further genes annotated to more specific terms (2):
- PNMT (phenylethanolamine N-methyltransferase)
- TH (tyrosine hydroxylase)

Identifier: GO:0042414
Synonyms: adrenaline metabolic process; adrenaline metabolism; epinephrine metabolism
Parent terms: is a catecholamine metabolic process
Child terms with annotated genes: epinephrine biosynthetic process (2)
